renal tubule disorder
Homo sapiens, GenCC gene-disease validity submissions

Identifier: MONDO:0021568

Genes (1):
- CCDC158 (coiled-coil domain containing 158): limited (autosomal recessive, Ambry Genetics)
